Geographic Atrophy
Homo sapiens, Harmonizome dataset HuGE Navigator Gene-Phenotype Associations

Set type: phenotype
Association: gene-phenotype associations by automated GWAS curation
Measurement: genetic association by text-mining

Genes (40):
CFHR1, MUTYH, ROBO1, HMCN1, F13B, CFH, FGF2, CFHR5, TIMP3, CFHR2, GSTT1, C2, CX3CR1, CFHR4, GSTM1, CST3, CFHR3, CYP46A1, RORA, TLR3, LOXL1, APOE, SYN3, VLDLR, TFR2,
VEGFA, HTRA1, DMTF1, SMUG1, ABCA4, OGG1, TLR4, UNG, LIPC, C3, CFI, PON1, SOD2, ARMS2, CFB
